Methoxsalen
Homo sapiens, Enrichr library MAGMA Drugs and Diseases

Set type: genes mapped to variants associated with a trait
Resource: https://github.com/nybell/drugsets/tree/main/DATA/GENESETS

Genes (10):
CYP1A2 ESR1 FEN1 MAPK14 CYP2A13 CYP1A1 CYP3A4 TAC1 CYP2A6 CYP2D6
